# steroid

Organism: Homo sapiens
Source: Harmonizome dataset GeneRIF Biological Term Annotations
Set type: biological term
Association: gene-biological term associations from literature-supported statements describing functions of genes
Measurement: association by literature curation

Any of naturally occurring compounds and synthetic analogues, based on the cyclopenta[a]phenanthrene carbon skeleton, partially or completely hydrogenated; there are usually methyl groups at C-10 and C-13, and often an alkyl group at C-17. By extension, one or more bond scissions, ring expansions and/or ring contractions of the skeleton may have occurred. Natural steroids are derived biogenetically from triterpenoids. (Chemical Entities of Biological Interest Ontology, CHEBI_35341)

Genes (223):
PTHLH, NR1I2, HDAC2, HSPBP1, IL1A, MB, CCHCR1, VDR, CCN1, POR, CEBPA, STS, ARID1A, CCNE1, AHR, U2AF2, ADIPOR2, SLC24A3, GSTA3, SDC3, IGHE, CYP3A5, SCNN1G, CCL11, PRKCA,
TNFRSF18, PLAU, UGT2B7, AZIN2, KIT, KLK3, IRF1, CAV1, NR1H3, DDX5, HSD11B1, PTGES3, HPSE, RANBP9, FOS, CYP17A1, WNT3A, KCND2, PTPRU, LVRN, TLR9, NOD2, CYP11B2, KRT5, IL18,
ACP3, SERPINE1, CASP8AP2, ERBB2, ZDHHC7, NEDD4, NR3C1, HSD17B1, NQO1, FDX1, AGR2, SRA1, NSDHL, TNXB, IL27, RDH12, STAR, BRCA1, SYNPO, AR, ABCG8, NPY, UGT2B17, AKR1C2, AKR1C3,
PPM1D, TRPC6, GATA6, PTPN11, HSD17B2, ACE, IL1RN, C4B, NPHS2, SRD5A2, NCOR2, STIP1, CYP3A4, TBX21, NR5A1, ESR1, PGRMC1, FOXA1, PGR, SLCO2B1, TTLL5, NPHS1, RGN, GSTA2, GATA3,
PLCE1, HSD3B1, STAT3, FKBPL, TNFRSF6B, GLUL, ZDHHC21, FSHR, SOD2, NCOA1, LCN2, WWOX, NR1H4, NR0B1, LIN28A, CASP6, MAPK1, MAP2, ABCG2, TARBP2, ABCC4, SCNN1B, ADIPOQ, MEIS1, TRERF1,
CCL5, NPY1R, FCER2, HP, COMT, MYC, MMP9, PRKRA, SCN5A, FKBP4, SCGB1A1, FLG, CXCL12, LEP, NCOA2, CYP21A2, KANK2, IL17A, TAC3, INSIG1, DICER1, CTCF, AMH, CXCL8, SHC1,
SFTPD, MIF, CLU, CYP24A1, POSTN, FASN, ABCB1, RUNX2, CCL26, CD55, MT1A, SLC22A9, GATA1, CYP11B1, IL4, BAG1, ESR2, LHCGR, FOLR1, NOS3, UGT2B28, CYP7B1, MAPK3, SRD5A3, BCL2,
PELP1, SLC25A20, SLC22A5, IL10, SFN, PRKCD, SHBG, NR5A2, PRLR, GNLY, MYD88, EMP2, NCOA3, FLII, TERT, IGF1R, SCARB1, SERPINA6, NCOR1, IL5, HSD3B2, HSD11B2, HSP90AB1, KISS1, WT1,
PLXNB1, HSD17B12, NFKB1, GHRL, HDAC1, IL2RA, RXRA, TP53, SULT1E1, ABCG5, AKR1D1, IFNG, DGKQ, ALAS1, CYP19A1, CDKN1B, PAEP, TNF, TDG, HLA-DRB1, NR3C2, IGF1, NR1I3
